Relations of Homo sapiens FYTTD1 in curated interaction databases, through Pathway Commons

FYTTD1 interacts with ABT1 (BioGRID) [PMID 33961781]; ADARB1 (BioGRID) [PMID 33961781]; ALYREF (IntAct) [PMID 21814512]; ANP32E (BioGRID) [PMID 19836239]; APEX1 (BioGRID) [PMID 28986522]; APOBEC3C (BioGRID) [PMID 33961781]; APP (BioGRID) [PMID 33961781]; ARHGEF19 (IntAct/BioGRID) [PMID 32203420]; ATG16L1 (BioGRID) [PMID 30196744]; B2M (IntAct) [PMID 28169297]; C12orf75 (IntAct/BioGRID) [PMID 28514442]; C1QBP (BioGRID) [PMID 19836239]; CCDC137 (BioGRID) [PMID 33961781]; CCDC9 (BioGRID) [PMID 33961781]; CCNF (BioGRID) [PMID 33729478]; CCNY (BioGRID) [PMID 26186194, 33961781]; CCNYL1 (IntAct/BioGRID) [PMID 26186194, 28514442, 33961781]; CFTR (IntAct) [PMID 36012204]; CHMP4A (BioGRID) [PMID 33961781]; CHTOP (IntAct/BioGRID) [PMID 26186194, 28514442, 33961781]; CLPP (BioGRID) [PMID 32628020]; CNBP (BioGRID) [PMID 33961781]; CYB5A (BioGRID) [PMID 26186194]; DDX39B (IntAct/BioGRID) [PMID 19836239, 21814512, 32989256, 33961781, 35271311]; EEPD1 (IntAct/BioGRID) [PMID 26186194, 28514442].
FYTTD1 interacts with EFHD2 (BioGRID) [PMID 33961781]; EIF4A3 (IntAct/BioGRID) [PMID 23084401]; ERCC6 (BioGRID) [PMID 31722399]; ERH (BioGRID) [PMID 33961781]; ERICH5 (IntAct/BioGRID) [PMID 26186194, 28514442]; ESR1 (IntAct/BioGRID) [PMID 31527615]; ESR2 (BioGRID) [PMID 29509190]; EXOSC8 (BioGRID) [PMID 34133714]; FBXO7 (BioGRID) [PMID 27503909]; FERMT3 (IntAct/BioGRID) [PMID 26496610]; GATA4 (BioGRID) [PMID 35182466]; GLE1 (BioGRID) [PMID 32460013]; GNA11 (BioGRID) [PMID 26186194]; GNA13 (BioGRID) [PMID 26186194]; GNAQ (IntAct/BioGRID) [PMID 26186194, 28514442]; GNAZ (IntAct/BioGRID) [PMID 26186194, 28514442]; GNG10 (IntAct/BioGRID) [PMID 26186194, 28514442]; GNG5 (IntAct/BioGRID) [PMID 26186194, 28514442]; GNG7 (BioGRID) [PMID 26186194]; GPATCH4 (BioGRID) [PMID 33961781]; GPRASP2 (BioGRID) [PMID 24778252]; H1-1 (BioGRID) [PMID 26186194]; H1-2 (BioGRID) [PMID 33961781]; H1-4 (IntAct/BioGRID) [PMID 28514442, 33961781]; H1-6 (BioGRID) [PMID 33961781].
FYTTD1 interacts with H2AB2 (BioGRID) [PMID 33961781]; H2AB3 (BioGRID) [PMID 33961781]; H2AC11 (BioGRID) [PMID 33961781]; H2AC13 (BioGRID) [PMID 33961781]; H2AC15 (BioGRID) [PMID 33961781]; H2AC16 (BioGRID) [PMID 33961781]; H2AC17 (BioGRID) [PMID 33961781]; H4C1 (BioGRID) [PMID 30804502]; H4C11 (BioGRID) [PMID 30804502]; H4C12 (BioGRID) [PMID 30804502]; H4C13 (BioGRID) [PMID 30804502]; H4C14 (BioGRID) [PMID 30804502]; H4C15 (BioGRID) [PMID 30804502]; H4C16 (BioGRID) [PMID 30804502]; H4C2 (BioGRID) [PMID 30804502]; H4C3 (BioGRID) [PMID 30804502]; H4C4 (BioGRID) [PMID 30804502]; H4C5 (BioGRID) [PMID 30804502]; H4C6 (BioGRID) [PMID 30804502]; H4C8 (BioGRID) [PMID 30804502]; H4C9 (BioGRID) [PMID 30804502]; HDLBP (BioGRID) [PMID 36244648]; HNRNPC (IntAct/BioGRID) [PMID 30021884, 33961781]; HNRNPCL1 (BioGRID) [PMID 33961781]; HNRNPL (BioGRID) [PMID 28611215].
FYTTD1 interacts with HSCB (IntAct) [PMID 24606901]; HTATSF1 (BioGRID) [PMID 19836239]; IQGAP1 (BioGRID) [PMID 27684187]; KRR1 (BioGRID) [PMID 33961781]; LASP1 (IntAct/BioGRID) [PMID 26186194, 28514442, 33961781]; LIN28B (BioGRID) [PMID 33961781]; MAGOH (IntAct/BioGRID) [PMID 23084401]; MAP7 (BioGRID) [PMID 33961781]; MKRN2 (BioGRID) [PMID 32460013]; MOB3A (BioGRID) [PMID 37536630]; MOV10 (BioGRID) [PMID 22658674]; MYC (BioGRID) [PMID 35013218, 36424410]; MYCN (BioGRID) [PMID 35013218]; NCBP3 (IntAct/BioGRID) [PMID 26496610]; NCL (BioGRID) [PMID 19836239]; NKAPD1 (IntAct/BioGRID) [PMID 28514442, 33961781]; NOL12 (IntAct/BioGRID) [PMID 26186194, 28514442, 33961781]; NOP53 (IntAct/BioGRID) [PMID 28514442, 33961781]; NPM1 (BioGRID) [PMID 33961781]; NUP42 (BioGRID) [PMID 33961781]; NXF1 (IntAct/BioGRID) [PMID 19836239, 22658674, 23299939]; NXF2 (IntAct/BioGRID) [PMID 28514442, 33961781]; NXF2B (IntAct/BioGRID) [PMID 28514442, 33961781]; NXT1 (IntAct) [PMID 23299939]; OASL (BioGRID) [PMID 33961781].
FYTTD1 interacts with ODF2 (IntAct) [PMID 35709258]; PALM (IntAct/BioGRID) [PMID 26186194, 28514442, 33961781]; PLEKHA4 (BioGRID) [PMID 31091453]; PLS1 (IntAct/BioGRID) [PMID 26186194, 28514442, 33961781]; PMVK (IntAct/BioGRID) [PMID 28514442]; PNMA2 (BioGRID) [PMID 33961781]; PNN (IntAct/BioGRID) [PMID 28514442, 33961781]; PPAN (BioGRID) [PMID 33961781]; PRKRA (BioGRID) [PMID 33961781]; PROCR (BioGRID) [PMID 26186194]; PRR3 (BioGRID) [PMID 33961781]; PRRC1 (IntAct/BioGRID) [PMID 26186194, 28514442]; PTBP3 (IntAct/BioGRID) [PMID 22575643, 33961781]; PTPRG (IntAct/BioGRID) [PMID 26186194, 28514442, 33961781]; PURG (BioGRID) [PMID 33961781]; RARA (BioGRID) [PMID 33961781]; RBM33 (BioGRID) [PMID 35271311]; RBM39 (BioGRID) [PMID 28302793, 35271311]; RBM4B (BioGRID) [PMID 33961781]; RBM8A (BioGRID) [PMID 35271311]; RNASEH2A (IntAct/BioGRID) [PMID 26496610]; RNF151 (BioGRID) [PMID 33961781]; RNF2 (BioGRID) [PMID 24457600]; RPL10A (IntAct/BioGRID) [PMID 26186194, 28514442, 33961781]; RPL14 (IntAct/BioGRID) [PMID 26186194, 28514442, 33961781].
FYTTD1 interacts with RPL17 (BioGRID) [PMID 33961781]; RPL37A (IntAct/BioGRID) [PMID 28514442, 33961781]; RPL6 (IntAct/BioGRID) [PMID 26186194, 28514442]; RPL7A (BioGRID) [PMID 33961781]; RPLP0 (BioGRID) [PMID 33961781]; RRS1 (BioGRID) [PMID 33961781]; RTCB (BioGRID) [PMID 35271311]; S100B (BioGRID) [PMID 33961781]; SARNP (IntAct/BioGRID) [PMID 28514442, 33961781]; SERBP1 (BioGRID) [PMID 19836239]; SET (BioGRID) [PMID 19836239]; SHBG (BIND/BioGRID/HPRD) [PMID 15862967]; SNRNP70 (BioGRID) [PMID 29802200]; SNRPA (BioGRID) [PMID 35271311]; SNW1 (IntAct/BioGRID) [PMID 20467437]; SRC (IntAct/BioGRID) [PMID 26186194, 28514442, 33961781]; SRSF11 (BioGRID) [PMID 33961781]; SRSF3 (BioGRID) [PMID 33961781]; SRSF4 (BioGRID) [PMID 33961781]; SRSF6 (BioGRID) [PMID 33961781]; SSRP1 (BioGRID) [PMID 19836239]; STK31 (IntAct/BioGRID) [PMID 24981860]; STRAP (BioGRID) [PMID 19836239]; SUPT16H (BioGRID) [PMID 19836239]; SUZ12 (BioGRID) [PMID 24457600].
FYTTD1 interacts with THOC1 (IntAct/BioGRID) [PMID 26496610]; THOC2 (IntAct/BioGRID) [PMID 26496610]; THOC5 (IntAct/BioGRID) [PMID 26496610]; THOC7 (IntAct/BioGRID) [PMID 26496610]; TIPARP (BioGRID) [PMID 35439318]; TRIOBP (IntAct/BioGRID) [PMID 26186194, 28514442]; TSG101 (BioGRID) [PMID 33961781]; TSPAN7 (HPRD) [PMID 16169070]; TUBB (BioGRID) [PMID 19836239]; UBA6 (IntAct/BioGRID) [PMID 26186194, 28514442, 33961781]; UBE2O (BioGRID) [PMID 36273042]; XRCC4 (IntAct/BioGRID) [PMID 28514442, 33961781]; YBX2 (BioGRID) [PMID 33961781]; YES1 (BioGRID) [PMID 26186194]; ZBTB47 (BioGRID) [PMID 33961781]; ZC3H11A (BioGRID) [PMID 33961781]; ZC3H18 (BioGRID) [PMID 29298432]; ZFP36L2 (BioGRID) [PMID 29449217]; ZNF346 (BioGRID) [PMID 33961781]; ZNF467 (BioGRID) [PMID 33961781]; ZNF48 (BioGRID) [PMID 33961781]; ZNRD2 (IntAct/BioGRID) [PMID 28514442, 33961781].
FYTTD1 is in a complex with ALYREF (IntAct) [PMID 14681455, 33191911]; CHTOP (IntAct) [PMID 14681455, 33191911]; DDX39A (IntAct) [PMID 14681455, 33191911]; DDX39B (IntAct) [PMID 14681455, 33191911]; ERH (IntAct) [PMID 14681455, 33191911]; LUZP4 (IntAct) [PMID 14681455, 33191911]; NCBP3 (IntAct) [PMID 14681455, 33191911]; POLDIP3 (IntAct) [PMID 14681455, 33191911]; SARNP (IntAct) [PMID 14681455, 33191911]; THOC1 (IntAct) [PMID 14681455, 33191911]; THOC2 (IntAct) [PMID 14681455, 33191911]; THOC3 (IntAct) [PMID 14681455, 33191911]; THOC5 (IntAct) [PMID 14681455, 33191911]; THOC6 (IntAct) [PMID 14681455, 33191911]; THOC7 (IntAct) [PMID 14681455, 33191911]; ZC3H11A (IntAct) [PMID 14681455, 33191911].